Organism: Homo sapiens
Source: Harmonizome dataset HMDB Metabolites of Enzymes
Set type: metabolite
Association: protein-metabolite associations by manual literature curation
Measurement: association by literature curation

Genes (34):
APOA1, APOA4, APOA5, APOB, APOC3, APOE, CD36, CEL, CES1, CETP, CPT1A, CPT1B, CPT2, DGAT1, DGAT2, LIPA, LIPC, LIPE, LIPF, LIPG, LPL, MGLL, MOGAT1, MOGAT2, MOGAT3,
MTTP, P4HB, PLB1, PNLIP, PNLIPRP1, PNLIPRP2, PNPLA3, PNPLA4, SLC27A1

Gene set: TG(20:1(11Z)/22:0/18:4(6Z,9Z,12Z,15Z))
Link: http://www.hmdb.ca/metabolites/HMDB50408
